GO term: negative regulation of T cell differentiation
Species: Mus musculus
Database: Gene Ontology annotations
Description: Any process that stops, prevents, or reduces the frequency, rate or extent of T cell differentiation.
Identifier: GO:0045581
Synonyms: down regulation of T cell differentiation; down-regulation of T cell differentiation; downregulation of T cell differentiation; negative regulation of T lymphocyte differentiation; negative regulation of T-cell differentiation; negative regulation of T-lymphocyte differentiation
Parent terms: is a regulation of T cell differentiation; is a negative regulation of lymphocyte differentiation; is a negative regulation of T cell activation
Regulates: negatively regulates T cell differentiation
Child terms with annotated genes: negative regulation of T cell differentiation in thymus (11); negative regulation of memory T cell differentiation (1); negative regulation of regulatory T cell differentiation (7); negative regulation of alpha-beta T cell differentiation (34)
Aspect: biological process
Evidence codes: IDA direct assay; IMP mutant phenotype; ISO sequence orthology

Genes annotated directly (5):
- Dtx1 (deltex 1, E3 ubiquitin ligase): acts upstream of or within, IDA (occurs in bone marrow; negatively regulates T cell differentiation) PMID:12794108
- Nrarp (Notch-regulated ankyrin repeat protein): acts upstream of or within, IDA (occurs in bone marrow; negatively regulates T cell differentiation) PMID:12794108
- Prdx2 (peroxiredoxin 2): acts upstream of or within, IMP PMID:16290204
- Cd74 (CD74 antigen (invariant polypeptide of major histocompatibility complex, class II antigen-associated)): acts upstream of or within, IMP PMID:7679955
- Ifnb1 (interferon beta 1, fibroblast): involved in, ISO

Further genes annotated to more specific terms (50):
Hspb1, Zc3h8, Fgl2, Erbb2, Tnfsf4, Runx1, Foxp3, Zfp35, Loxl3, Jak3, Zc3h12a, Zbtb7b, Ctla4, Hmgb1, Ascl2, Il2, Socs1, Rag2, Cdkn2a, Zfp608, Rc3h2, Shh, Lgals1, Hlx, Nfkbid,
Anxa1, Tnfsf18, Tmem131l, Irf1, Runx3, Cd44, Rc3h1, Stat5a, Pf4, Cd69, Ptpn2, Mdk, Il4, Cbfb, Il4ra, Smad7, Foxj1, Tbx21, Lag3, Socs5, Ihh, Bmp4, Bcl6, Slc4a2, Gli3
